Gene list: Septic Peritonitis
Species: Homo sapiens
Database: Harmonizome dataset DisGeNET Gene-Disease Associations
Link: https://www.disgenet.org/browser/0/1/0/C1404931
Set type: disease
Association: gene-disease associations curated from genetic association studies
Measurement: genetic association by data aggregation from genome-wide association and other genetic association studies

Genes (7):
CD300LF, DUSP1, IL6, NCOA3, SPRED2, TNF, TNFRSF1A
